Lipoid Congenital Adrenal Hyperplasia
Rattus norvegicus, Rat Genome Database disease ontology annotations

This disease is caused by a defect in the conversion of cholesterol to pregnenolone, the first step in adrenal and gonadal steroidogenesis. All affected individuals are phenotypic females with a severe salt-losing syndrome that is fatal if not treated in early infancy.

Identifier: DOID:9003787
Synonyms: adrenal hyperplasia 1; congenital lipoid adrenal hyperplasia; CONGENITAL LIPOID ADRENAL HYPERPLASIA DUE TO STAR DEFICENCY; congenital lipoid hyperplasia of adrenal cortex with male pseudohermaphroditism; LCAH; lipoid CAH
Parent terms: is a congenital adrenal hyperplasia; is a 46, XY Disorders of Sex Development
Evidence codes: ISO sequence orthology

Genes annotated directly (2):
- Cyp11a1 (cytochrome P450, family 11, subfamily a, polypeptide 1): ISO from CTD PMID:11502818
- Star (steroidogenic acute regulatory protein): ISO from OMIM; ISO from ClinVar PMID:10215405; ISO from CTD PMID:11502818
